AK9 (Homo sapiens): relations recorded in curated interaction databases

AK9 interacts with ARHGAP24 (BioGRID) [PMID 36168627]; C5orf34 (IntAct/BioGRID) [PMID 28514442, 33961781]; CUL4A (IntAct/BioGRID) [PMID 21145461]; EIF2AK4 (BioGRID) [PMID 33961781]; EXOG (IntAct/BioGRID) [PMID 28514442, 33961781]; FBXL17 (BioGRID) [PMID 31560077]; GNB2 (BioGRID) [PMID 37689310]; HDAC3 (IntAct/BioGRID) [PMID 28514442]; HSP90B1 (BioGRID) [PMID 26344197]; KIF23 (BioGRID) [PMID 31586073]; LRRC23 (IntAct/BioGRID) [PMID 28514442, 33961781]; MYO9A (IntAct/BioGRID) [PMID 28514442, 33961781]; PEA15 (IntAct/HPRD) [PMID 16169070]; PRIM1 (IntAct/BioGRID) [PMID 28514442]; RHOA (IntAct/BioGRID) [PMID 28514442, 33961781]; TAF2 (IntAct/BioGRID) [PMID 28514442, 33961781]; UBE2O (BioGRID) [PMID 36273042].